Organism: Homo sapiens
Source: Harmonizome dataset GeneSigDB Published Gene Signatures
Set type: PubMedID
Association: gene-PubMedID associations by PubMedID of publication reporting gene signature
Measurement: association by data aggregation

Genes (76):
- ABCC1 (ATP binding cassette subfamily C member 1 (ABCC1 blood group))
- ACTA2 (actin alpha 2, smooth muscle)
- ADAM17 (ADAM metallopeptidase domain 17)
- AUH (AU RNA binding methylglutaconyl-CoA hydratase)
- BAP1 (BRCA1 associated deubiquitinase 1)
- BLZF1 (basic leucine zipper nuclear factor 1)
- BMAL1 (basic helix-loop-helix ARNT like 1)
- CAMLG (calcium modulating ligand)
- CCNG2 (cyclin G2)
- CDC42EP2 (CDC42 effector protein 2)
- CDKN1A (cyclin dependent kinase inhibitor 1A)
- CDKN1B (cyclin dependent kinase inhibitor 1B)
- CLMN (calmin)
- COL5A2 (collagen type V alpha 2 chain)
- CTH (cystathionine gamma-lyase)
- DBP (D-box binding PAR bZIP transcription factor)
- DCLRE1A (DNA cross-link repair 1A)
- DHFR (dihydrofolate reductase)
- DHRS3 (dehydrogenase/reductase 3)
- DLG1 (discs large MAGUK scaffold protein 1)
- DNAJC11 (DnaJ heat shock protein family (Hsp40) member C11)
- DUSP11 (dual specificity phosphatase 11)
- FEN1 (flap structure-specific endonuclease 1)
- FEZ1 (fasciculation and elongation protein zeta 1)
- FKBP1B (FKBP prolyl isomerase 1B)
- FXR1 (FMR1 autosomal homolog 1)
- GAB2 (GRB2 associated binding protein 2)
- GDF15 (growth differentiation factor 15)
- GRK5 (G protein-coupled receptor kinase 5)
- HIVEP1 (HIVEP zinc finger 1)
- IDH2 (isocitrate dehydrogenase (NADP(+)) 2)
- IGFBP4 (insulin like growth factor binding protein 4)
- IL4R (interleukin 4 receptor)
- IL7 (interleukin 7)
- INPP4A (inositol polyphosphate-4-phosphatase type I A)
- JAG2 (jagged canonical Notch ligand 2)
- KCNJ4 (potassium inwardly rectifying channel subfamily J member 4)
- KLHL21 (kelch like family member 21)
- LRIG1 (leucine rich repeats and immunoglobulin like domains 1)
- LTBP1 (latent transforming growth factor beta binding protein 1)
- MCM3AP (minichromosome maintenance complex component 3 associated protein)
- MFAP3 (microfibril associated protein 3)
- MT1B (metallothionein 1B)
- MTDH (metadherin)
- N4BP2L2 (NEDD4 binding protein 2 like 2)
- NAP1L3 (nucleosome assembly protein 1 like 3)
- NRGN (neurogranin)
- P2RX4 (purinergic receptor P2X 4)
- PNRC1 (proline rich nuclear receptor coactivator 1)
- PPL (periplakin)
- PPP4R2 (protein phosphatase 4 regulatory subunit 2)
- PRL (prolactin)
- PROCR (protein C receptor)
- PTP4A3 (protein tyrosine phosphatase 4A3)
- PTPN3 (protein tyrosine phosphatase non-receptor type 3)
- RAD17 (RAD17 checkpoint clamp loader component)
- RB1CC1 (RB1 inducible coiled-coil 1)
- RBM4B (RNA binding motif protein 4B)
- RNF19B (ring finger protein 19B)
- S100A2 (S100 calcium binding protein A2)
- SERPINA1 (serpin family A member 1)
- SFN (stratifin)
- SNRK (SNF related kinase)
- SP110 (SP110 nuclear body protein)
- STX6 (syntaxin 6)
- TBL1X (transducin beta like 1 X-linked)
- TCEAL1 (transcription elongation factor A like 1)
- TNFRSF1B (TNF receptor superfamily member 1B)
- TP53I3 (tumor protein p53 inducible protein 3)
- TRIM32 (tripartite motif containing 32)
- TSPAN1 (tetraspanin 1)
- TSPYL1 (TSPY like 1)
- UBE2D1 (ubiquitin conjugating enzyme E2 D1)
- UBL3 (ubiquitin like 3)
- UCN (urocortin)
- ZNF175 (zinc finger protein 175)

Set: 12213815-Table1
Study: PMID:12213815
Link: http://genesigdb.org/genesigdb/signaturedetail.jsp?signatureId=12213815-Table1
